Curated Gene Ontology annotations of one organism
Evidence codes: IDA direct assay; IMP mutant phenotype; ISS sequence or structural similarity; NAS non-traceable author statement; TAS traceable author statement

G protein-coupled receptor signaling pathway (biological process, GO:0007186)
- FSHB (Follitropin subunit beta): involved in, ISS
- CGA (Glycoprotein hormones alpha chain): involved in, ISS

axonogenesis (biological process, GO:0007409)
- CCK (Cholecystokinin): involved in, ISS

digestion (biological process, GO:0007586)
- CCK: involved in, ISS PMID:8355559

estradiol secretion (biological process, GO:0035938)
- FSHB: involved in, IMP (occurs in Sertoli cell) PMID:8930616
- LHB (Lutropin subunit beta): involved in, IMP (occurs in Sertoli cell) PMID:8930616

fatty acid omega-oxidation (biological process, GO:0010430)
- ADH4 (All-trans-retinol dehydrogenase [NAD(+)] ADH4): involved in, ISS

negative regulation of apoptotic process (biological process, GO:0043066)
- G3LUM5 (Somatotropin): involved in, ISS
- GH (Somatotropin): involved in, ISS

negative regulation of gene expression (biological process, GO:0010629)
- G3LUM5: involved in, ISS
- GH: involved in, ISS

neuron migration (biological process, GO:0001764)
- CCK: involved in, ISS

oviduct epithelium development (biological process, GO:0035846)
- G3LUM5: involved in, ISS
- GH: involved in, ISS

positive regulation of gene expression (biological process, GO:0010628)
- G3LUM5: involved in, ISS
- GH: involved in, ISS

positive regulation of steroid biosynthetic process (biological process, GO:0010893)
- CGA: involved in, ISS

proteolysis (biological process, GO:0006508)
- PLG (Plasminogen): involved in, NAS PMID:11435135

proton motive force-driven ATP synthesis (biological process, GO:0015986)
- MT-ATP6 (ATP synthase F(0) complex subunit a): involved in, ISS

proton transmembrane transport (biological process, GO:1902600)
- MT-ATP6: involved in, ISS

regulation of proteolysis (biological process, GO:0030162)
- SERPINF2 (Alpha-2-antiplasmin): involved in, NAS PMID:11435135

regulation of signaling receptor activity (biological process, GO:0010469)
- CGA: involved in, ISS

removal of superoxide radicals (biological process, GO:0019430)
- MB (Myoglobin): involved in, ISS

retinol metabolic process (biological process, GO:0042572)
- ADH4: involved in, ISS

axon (cellular component, GO:0030424)
- CCK: located in, ISS

cytoskeleton (cellular component, GO:0005856)
- A0A068L966 (Beta-actin): located in, ISS

dense body (cellular component, GO:0097433)
- A0A068L966: located in, ISS

extracellular region (cellular component, GO:0005576)
- PLA2G1B (Phospholipase A2): located in, IDA PMID:17656163
- POMC (Pro-opiomelanocortin): located in, ISS
- FSHB: located in, ISS
- MSMB (Beta-microseminoprotein): located in, TAS PMID:11604528
- CGA: located in, ISS
- G3LUM5: located in, ISS
- GH: located in, ISS
- PPY (Pancreatic polypeptide): located in, ISS

focal adhesion (cellular component, GO:0005925)
- A0A068L966: located in, ISS

follicle-stimulating hormone complex (cellular component, GO:0016914)
- FSHB: part of, ISS
- CGA: part of, ISS

mitochondrial inner membrane (cellular component, GO:0005743)
- MT-CO2 (Cytochrome c oxidase subunit 2): located in, ISS
- MT-CYB (Cytochrome b): located in, ISS
- MT-CO3 (Cytochrome c oxidase subunit 3): located in, ISS
- MT-CO1 (Cytochrome c oxidase subunit 1): located in, ISS

plasma membrane (cellular component, GO:0005886)
- A0A068L966: located in, ISS

proton-transporting ATP synthase complex (cellular component, GO:0045259)
- MT-ATP6: part of, ISS

respiratory chain complex I (cellular component, GO:0045271)
- MT-ND4L (NADH-ubiquinone oxidoreductase chain 4L): part of, ISS

respiratory chain complex IV (cellular component, GO:0045277)
- MT-CO2: part of, ISS
- MT-CO3: part of, ISS
- MT-CO1: part of, ISS

sarcoplasm (cellular component, GO:0016528)
- MB: located in, ISS

secretory granule (cellular component, GO:0030141)
- CHGA (Chromogranin-A): located in, ISS

A2-type glycerophospholipase activity (molecular function, GO:0004623)
- PLA2G1B: enables, IDA PMID:17656163

NADH dehydrogenase (ubiquinone) activity (molecular function, GO:0008137)
- MT-ND4L: enables, ISS

alcohol dehydrogenase (NAD+) activity (molecular function, GO:0004022)
- ADH4: enables, ISS

all-trans-retinol dehydrogenase (NAD+) activity (molecular function, GO:0004745)
- ADH4: enables, ISS

calcium ion binding (molecular function, GO:0005509)
- PLA2G1B: enables, IDA PMID:17656163

cytochrome-c oxidase activity (molecular function, GO:0004129)
- MT-CO2: enables, ISS
- MT-CO3: enables, ISS
- MT-CO1: enables, ISS

follicle-stimulating hormone activity (molecular function, GO:0016913)
- FSHB: enables, ISS
- CGA: enables, ISS

hormone activity (molecular function, GO:0005179)
- CCK: enables, NAS PMID:11072120

nitrite reductase activity (molecular function, GO:0098809)
- MB: enables, ISS

oxygen carrier activity (molecular function, GO:0005344)
- MB: enables, ISS

peroxidase activity (molecular function, GO:0004601)
- MB: enables, ISS

proton channel activity (molecular function, GO:0015252)
- MT-ATP6: enables, ISS

receptor ligand activity (molecular function, GO:0048018)
- G3LUM5: enables, ISS
- GH: enables, ISS

serine-type endopeptidase inhibitor activity (molecular function, GO:0004867)
- SERPINF2: enables, TAS PMID:11435135

Organism: Struthio camelus
